Organism: Rattus norvegicus
Source: Rat Genome Database disease ontology annotations
Evidence codes: ISO sequence orthology

Genes annotated directly (1):
- Pomc (proopiomelanocortin): ISO from CTD; ISO from OMIM; ISO from ClinVar PMID:10193875

Disease: early-onset obesity, adrenal insufficiency, and red hair
A syndrome that is characterized by early-onset obesity due to severe hyperphagia, pigmentary abnormalities, mainly pale skin and red hair, and secondary hypocortisolism and that has material basis in homozygous or compound heterozygous mutation in the POMC gene on chromosome 2p23.
Identifier: DOID:0051068
Synonyms: OBAIRH; obesity, adrenal insufficiency, and red hair due to POMC deficiency; OBESITY DUE TO PRO-OPIOMELANOCORTIN DEFICIENCY; OBESITY, EARLY-ONSET, WITH ADRENAL INSUFFICIENCY AND RED HAIR; POMC deficiency; POMC-related condition
Parent terms: is a autosomal recessive disease; is a syndrome; is a Adrenal Insufficiency; is a obesity
